Organism: Homo sapiens
Source: RegNetwork

Targets (5):
SETDB1, NSFL1C, EXOSC10, XRN2, ZHX1

Regulator: TARDBP (TAR DNA binding protein)
